GO term: tRNA (adenine(58)-N1)-methyltransferase activity
Species: Arabidopsis thaliana
Database: Gene Ontology annotations
Description: Catalysis of the reaction: adenosine(58) in tRNA + S-adenosyl-L-methionine = H+ + N(1)-methyladenosine(58) in tRNA + S-adenosyl-L-homocysteine.
Identifier: GO:0160107
Synonyms: tRNA (adenine(58)-N(1))-methyltransferase activity; tRNA (m(1)A(58)) methyltransferase; tRNA m(1)A(58) methyltransferase
Parent terms: is a tRNA (adenine) methyltransferase activity
Aspect: molecular function
Evidence codes: IEA electronic annotation

Genes annotated directly (1):
- AT5G14600 (S-adenosyl-L-methionine-dependent methyltransferases superfamily protein): enables, IEA
